Organism: Mus musculus
Source: UniBind robust binding sites (part 4 of 7)
Method: ChIP-seq peaks with a well-placed motif match, within 1000 bases of a transcription start site; from most of the collection's experiments

Genes with a site, most supported first, continued:
Gm49437, ENSMUSG00000116506, Rhebl1, ENSMUSG00000116223, Lima1, Pou6f1, Tamalin, A330009N23Rik, Sp1, Map3k12, Atp5mc2, Mir688, ENSMUSG00000085048, Nlrc3, A930007A09Rik, Bmerb1, Ifitm7, Nde1, Gm49517, Gm18334, Pkp2, P2rx6, Lrrc74b, Eif2b5, Camk2n2,
Etv5, Mb21d2, Gm26569, ENSMUSG00000116946, Iqcg, Rpl35a, Sec22a, Ndufb4, Gsk3b, Gm15591, Ift57, Rpl24, Gm28037, Dcbld2, ENSMUSG00000086827, Cxadr, Bach1, Tiam1, ENSMUSG00000083226, Itsn1, Cryzl1, Runx1, Cbr3, Fam3b, Tfb1m,
1700102H20Rik, Snx9, ENSMUSG00000023809, Tagap, Gm24867, Gm6712, Riok2, Gm53028, Lix1, Zfp677, Zfp948, Zfp40, Pgp, Noxo1, Gfer, Telo2, Lmf1, Capn15, 1700022N22Rik, Mrpl28, Dusp1, Syngap1, Uqcc2, Nudt3, Fkbp5,
Srpk1, Slc26a8, Rab44, Fgd2, Rnf8, ENSMUSG00000098374, ENSMUSG00000117376, Cmtr1, Zfand3, Abcg1, Gm49999, Akap8, Myo1f, Zfp414, ENSMUSG00000092512, AA388235, H2-DMa, H2-DMb2, ENSMUSG00000083522, Ppt2, Gm20460, H2-D1, Cchcr1, Tcf19, Ier3,
Mdc1, Atat1, H2-T24, Rpp21, H2-M3, Runx2, ENSMUSG00000073394, F630040K05Rik, Vegfa, Gtpbp2, Ttbk1, Klc4, Foxp4, Gm9191, Zfp119a, Ptprs, Tnfsf14, Vav1, Vapa, Emilin2, Spdyaos, Lbh, Memo1, Ttc27, Prkd3,
Gm17315, Cyp1b1, Thumpd2, Zfp36l2, Epas1, Gm1976, Map3k8, 4833419F23Rik, Gm50096, Gm34804, Thoc1, Usp14, Npc1, Gm50035, ENSMUSG00000097413, Gypc, ENSMUSG00000088059, Snhg4, Ube2d2a, Cystm1, Gm50199, Cd14, ENSMUSG00000099488, Dpysl3, Ticam2,
Dtwd2, Gm16283, ENSMUSG00000086600, AC163347.1, Dctn4, Pcyox1l, Ska1, Acaa2, Ctif, F830208F22Rik, Cndp2, Socs6, Gm45871, Chka, Aldh3b1, Unc93b1, Gm16312, Aip, Ptprcap, Ppp1ca, Gm50251, Mir6985, A930001C03Rik, Zdhhc24, Brms1,
Drap1, AI837181, Gm31166, Ap5b1, Rnaseh2c, Gm50315, Frmd8, Slc25a45, Snx15, Rps6ka4, Stip1, Slc22a8, Tmem223, Zbtb3, Gm50139, Asrgl1, ENSMUSG00000024658, Mir6993, Lrrc10b, Cd5, Ms4a6b, ENSMUSG00000100529, Stx3, ENSMUSG00000086213, Gm50348,
Vps13a, ENSMUSG00000046388, Anxa1, ENSMUSG00000118047, Cemip2, Jak2, Prkg1, Sgms1os1, Blnk, Pik3ap1, Pgam1, Mms19, Ubtd1, Got1, BC037704, 4933403J19Rik, Lzts2, ENSMUSG00000100417, Gm50196, Gm24610, Actr1a, Nt5c2, Sh3pxd2a, Cfap58, Tcf7l2,
Casp7, Mir3086, Zfp950, Fam171a1, Mcm10, Optn, Upf2, Itih5, Gm37851, 8030442B05Rik, Rbm17, Il15ra, Plxdc2, Dph7, Nrarp, Phpt1, Bmyc, Nacc2, Gpsm1, Card9, Notch1, Egfl7, Dipk1b, Slc2a6, Brd3,
ENSMUSG00000083115, Ntng2, 6530402F18Rik, ENSMUSG00000048316, Cercam, Endog, BC005624, Usp20, Gm13427, Qrfp, Golga2, Mir3154, Mir199b, St6galnac6, Eng, Slc2a8, Lmx1b, ENSMUSG00000052951, Psmd5, Traf1, ENSMUSG00000083533, Rc3h2, Dennd1a, Nr6a1, Arhgap15,
Zeb2os, ENSMUSG00000098566, Cytip, Gm13572, Baz2b, ENSMUSG00000086603, Ifih1, Cers6, Ubr3, Tlk1, ENSMUSG00000052371, Nckap1, Clp1, Aplnr, Cstpp1, ENSMUSG00000087018, Tspan18, Iftap, ENSMUSG00000085417, Fbxo3, 4931422A03Rik, Mettl15, D330050G23Rik, Knl1, Capn3,
Stard9, Trp53bp1, Trim69, Slc27a2, Gm14009, ENSMUSG00000086637, Sirpa, Ddrgk1, ENSMUSG00000082044, Gpcpd1, AU019990, Plcb1, Slc24a3, Gzf1, Zfp120, Cst7, Acss1, E130215H24Rik, Scrt2, Nol4l, Bpifb4, E2f1, Chmp4b, Gm14215, Eif2s2,
Rbm39, Bpi, Mybl2, Ube2c, ENSMUSG00000086453, Cdh22, Ncoa3, Gm11464, Arfgef2, ENSMUSG00000083436, ENSMUSG00000092849, Aurka, Cstf1, Cass4, Zbp1, Vapb, Taf4, 4921531C22Rik, Mir124a-3, Tpd52l2, Polr3k, Hey1, Mrps28, Tpd52, Zbtb10,
ENSMUSG00000088004, Zfand1, Lrrcc1, ENSMUSG00000082766, Hps3, Hltf, ENSMUSG00000103293, Tnfsf10, Pld1, Fxr1, Gm43077, Dnajc19, Anxa5, 1810062G17Rik, Mir7009, 4930594O21Rik, Gm43820, Gm37199, Setd7, ENSMUSG00000104166, Shox2, Golim4, Gm37256, Rapgef2, 6430573P05Rik,
Lrba, Cd1d1, Hdgf, Bcan, Pmf1, Entrep3, Adar, Ltap1, Ubap2l, Gm53012, S100a13, S100a1, S100a6, Mrpl9, Oaz3, Selenbp1, Rprd2, Ciart, Anp32e, Plekho1, H2ac19, Gm20632, ENSMUSG00000106587, Fcgr1, Polr3gl,
Pias3, Bcl9, Phgdh, Wars2, Olfml3, ENSMUSG00000088016, ENSMUSG00000104973, Rap1a, ENSMUSG00000104835, Rbm15, Csf1, Gstm7, ENSMUSG00000089664, Gm12525, ENSMUSG00000088185, Gm43435, Dph5, A930005H10Rik, Gm26358, Ptbp2, Alg14, Cnn3, Arln, 4933405D12Rik, Sec24d,
Sec24b, Tet2, Cenpe, Manba, Slc39a8, Adh6b, Gbp5, Gbp7, Gm43445, Odf2l, Pigk, Gm24395, Wls, Lyn, Sdcbp, ENSMUSG00000085027, Cibar1, Pip4p2, Ufl1, Akirin2, Rigi, Ube2r2, Fam219a, Dnai1, Dctn3,
Ccl27a, Atp8b5, Arhgef39, Erp44, Invs, Fsd1l, Elp1, Abitram, Epb41l4b, Txn1, Ecpas, Slc31a2, Bspry, Pole3, 4933430I17Rik, Atp6v1g1, Tnfsf8, Megf9, Dmac1, Psip1, Bnc2, Hacd4, Mtap, Cdkn2a, Ift74,
Junos, Gm12708, Gm37253, Ndc1, Faf1, ENSMUSG00000028698, Ccdc163, Mmachc, Hpdl, ENSMUSG00000086417, Urod, Hectd3, Rnf220, Gm12862, Ccdc30, Foxj3, Frg2f1, Rlf, Bmp8a, ENSMUSG00000089588, Cdca8, Airim, Zc3h12a, Lsm10, Smim12,
Zscan20, Bsdc1, Gm12967, ENSMUSG00000099322, Tinagl1, Sesn2, Gm12981, Ptafr, Themis2, Map3k6, Hmgn2, Stmn1, ENSMUSG00000092812, Paqr7, Aunip, Rsrp1, Mir700, Rcan3, Nipal3, Srsf10, Gm13006, Hmgcl, Kdm1a, C1qc, Cda,
Pla2g2c, Ubxn10, Pla2g5, ENSMUSG00000086159, Rcc2, Padi3, Epha2, Gm13074, Tmem82, Plekhm2, Vps13d, Agtrap, Ciroz, Tmem201, Rere, Gm13091, Thap3, ENSMUSG00000098385, Rnf207, Prkcz, Fndc10, Tnfrsf18, 9430015G10Rik, Fam185a, Ccdc146,
Kmt2e, Snhg26, Agap3, ENSMUSG00000104190, Asb10, Mir671, Gm43610, Cnpy1, Emilin1, Gm9924, AI839979, Mxd4, Gm15650, Gm42507, Mrfap1, Zfp518b, Gm43183, Gm43184, Tapt1, Gm42984, Pcdh7, 4932441J04Rik, Arap2, Pgm2, Tbc1d1,
Klf3, Tmem156, Lias, Rpl9, Rbm47, Gm26725, Gm43790, Apbb2, Atp10d, Fryl, Usp46, Snora26, Dancr, Gm43416, Polr2b, Noa1, Rufy3, Grsf1, Adamts3, Anxa3, Gm43147, Gm33100, Antxr2, Gm42759, Prkg2,
Hsd17b11, Abcg3, Gbp11, Zfp326, Zfp644, Gm28039, Fgfrl1, Pxmp2, Ddx51, Noc4l, Pitpnb, ENSMUSG00000099219, Gm27680, Gm26953, Ccdc121rt3, Gm43246, Selplg, Gm17122, Svop, Gm57857, Oasl2, Pop5, Coq5, Sirt4, Rplp0,
Gm13838, Taok3, Vsig10, ENSMUSG00000072688, Fbxo21, ENSMUSG00000088085, Slc8b1, Gm15749, Pptc7, P2rx7, Psmd9, Cfap251, Gm42907, Gm42651, Abcb9, Snrnp35, Gm42884, Lat2, Eif4h, Rasa4, Sh2b2, Ift22, Tfr2, Zfp68, Gm42815,
Adap1, Lfng, Gm43703, Gm15708, Trrap, Atp5mf, ENSMUSG00000105542, Slc46a3, Alox5ap, Gm43150, Gm42642, Samd9l, Dync1i1, Sem1, ENSMUSG00000085264, Ing3, Impdh1, Gm17172, Irf5, Smo, Copg2, ENSMUSG00000085321, 2210408F21Rik, Chchd3, Dgki,
Luc7l2, Parp12, 4930599N23Rik, Trbv10, Gm44284, Zfp282, Zfp212, Gimap5, Skap2, Gm44077, Hoxa4, Hoxa3, Gm28308, Mir196b, Hoxa10, Hoxa11, ENSMUSG00000098717, ENSMUSG00000098435, ENSMUSG00000098683, ENSMUSG00000098969, ENSMUSG00000081872, Vmn1r21, Gng12, ENSMUSG00000053442, Eif2ak3,
ENSMUSG00000108371, Rnf181, Mat2a, Particl, Sh2d6, Gm44202, Hk2, Tex261, Sfxn5, Nat8f4, ENSMUSG00000101655, Gm28720, Pcbp1, Gm44417, Gm44198, ENSMUSG00000108118, Gp9, ENSMUSG00000108120, Rab43, Gm44207, Iqsec1, Slc6a6, Fgd5, Slc25a26, Arl6ip5,
Foxp1, ENSMUSG00000088699, Gm20696, Eif4e3, Setmar, Il17re, Brk1, Gm15083, H1f8, Plxnd1, Zfp248, Bid, Gm44148, Slc6a12, Aicda, Clec4e, Gpr162, Gapdh, Ferry3, Ccnd2, Tead4, Cd69, Borcs5, Dusp16, Apold1,
Gm19434, Atf7ip, Gm44140, ENSMUSG00000107839, Gm44428, Stk38l, Tarm1, Pira12, Lilra6, Lair1, Gm15931, Ppp1r12c, Tmem150b, Zfp579, Zfp444, Zfp954, Gm44697, ENSMUSG00000098900, ENSMUSG00000110105, Zfp329, Gm44561, Six5, Eml2, Mir330, Zfp296,
Zfp109, Irgc, Gm44970, Zfp574, Zfp526, Cic, Ceacam1, Ltbp4, Gm20479, Sptbn4, Blvrb, Map3k10, Zfp607b, Zfp607a, Dyrk1b, Samd4b, Nccrp1, Pak4, Sirt2, Nfkbib, Rinl, Catsperg1, Kcnk6, 2200002D01Rik, Zfp420,
Zfp27, Mir7668, Alkbh6, Tyrobp, Psenen, U2af1l4, Gm49396, Cebpg, Gpatch1, Ccne1, Pop4, Gm28453, Cd33, Zfp819, Gm18905, 1700008O03Rik, Napsa, Irf3, Scaf1, Rpl13a, Snrnp70, ENSMUSG00000076036, Dhdh, Plekha4, Ppp1r15a,
Grwd1, ENSMUSG00000110020, Gm45674, E2f8, Gas2, Mtmr10, Gm45212, Gm44752, ENSMUSG00000109329, Fam174b, ENSMUSG00000091890, AU020206, Isg20, Mesp2, Arpin, Ttll13, Hddc3, Furin, Crtc3, Alpk3, Stard5, Gm16638, Gm44995, Fzd4, Gm44861,
Pcf11, Ddias, Nars2, Aqp11, Acer3, Gm44507, Xrra1, Spcs2, Kcne3, Gm34821, Fam168a, P2ry6, P2ry2, Inppl1, Il18bp, Stim1, Trim34a, ENSMUSG00000081911, Mrpl17, Eif4g2, Btbd10, Gm45614, Pde3b, 4933406I18Rik, Nucb2,
Smg1, 4930583K01Rik, Sgf29, 2510046G10Rik, Tmem219, Tbc1d10b, Prss36, Bag3, Gm15718, Dock1, Mgmt, Pwwp2b, Cfap46, Pidd1, Tnni2, Mcoln1, Timm44, Zfp958, Rab20, ENSMUSG00000096957, F10, Golga7, ENSMUSG00000110127, Gm45371, Wrn,
Gm26978, Fgf20, Micu3, Mir7666, Vps37a, Cnot7, Cyp4v3, Sorbs2, Casp3, Primpol, Ing2, ENSMUSG00000074357, Dctd, Gm20422, Lpar2, Slc25a42, Fkbp8, Lrrc25, Ifi30, ENSMUSG00000110575, Ankle1, Slc27a1, Pgls, Calr3, 1700030K09Rik,
Slc35e1, ENSMUSG00000097000, Large1, Gm30329, Gm45449, Tecr, Mir1668, Adgre5, Adgrl1, Nacc1, G430095P16Rik, Best2, 4921524J17Rik, 1700051O22Rik, Gm27168, Zfp423, Cnep1r1, Snx20, Nod2, ENSMUSG00000109669, Arl2bp, Adgrg1, ENSMUSG00000110661, Slc38a7, Cmtm4,
ENSMUSG00000064494, B3gnt9, Tradd, Fbxl8, Zdhhc1, ENSMUSG00000104168, Gm45752, Ist1, Pdpr, ENSMUSG00000084808, Rfwd3, Nudt7, Cdyl2, Pkd1l2, Gan, Cmip, Plcg2, Sdr42e1, Necab2, Mbtps1, Gm38379, Mir7687, ENSMUSG00000097812, Cyba, Trappc2l,
Galns, Mc1r, Rab4a, Galnt2, Gm26759, Pard3, Zfp1006, Jrkl, Pin1, Icam1, Gm48796, Prdm10, Gm39317, Gm22060, Gm27201, Ets1, Dcps, Hyls1, Pate2, Ubash3b, ENSMUSG00000110981, Tlcd5, Cenatac, Bcl9l, Phldb1,
Atp5mg, ENSMUSG00000111082, Jaml, Dlat, 2010007H06Rik, Pou2af3, Poglut3, Dmxl2, Nrg4, Isl2, Gm17226, Gm47175, Lingo1, Commd4, Nptn, Pkm, Tle3, 2300009A05Rik, Gm16759, Smad3, Hacd3, Pclaf, Ccnb2, Rnf111, Gm10642,
ENSMUSG00000104432, Mns1, Gnb5, ENSMUSG00000111348, Lrrc1, ENSMUSG00000099094, Elovl5, Fbxo9, Cilk1, ENSMUSG00000065037, ENSMUSG00000087052, Myo6, Mei4, Bckdhb, Gm36278, Tmed3, Ctsh, Plscr2, Gm29395, Slc9a9, Spsb4, Nudt16, Twf2, Poc1a, Rad54l2,
Dcaf1, Cish, Gm17040, Hemk1, Gm9917, Rbm5, Inka1, Cdc25a, Scap, Nradd, Gm10030, Ccrl2, Rp31-ps19, Trim71, Cmtm8, Stt3b, ENSMUSG00000111398, Ctdspl, Cx3cr1, ENSMUSG00000111792, ENSMUSG00000111720, Ctnnb1, Snrk, Tmem42, Gm9856,
Gm49323, Exosc7, Zdhhc3, Gm2774, ENSMUSG00000110834, 2010315B03Rik, Shroom4, Plp2, Pim2, Was, Ndufb11, Rbm10, Uba1, Cdk16, Cfp, Uxt, A230072C01Rik, Zfp182, Wdr44, Dock11, Zbtb33, Ocrl, Sash3, Zfp280c, Rbmx2,
Tmem185a, Idh3g, Ssr4, Naa10, Mir7091, Slc10a3, Gab3, ENSMUSG00000088278, Prrg1, Gk, Spin4, Mir223hg, Efnb1, Snx12, Med12, Ercc6l, Gm14848, Jpx, ENSMUSG00000099189, Uprt, Hmgn5, Tspan6, Trmt2b, Btk, Rpl36a,
Gprasp1, Armcx5, Acsl4, Tmem164, Mageh1, 9530051G07Rik, Nbdy, ENSMUSG00000109128, Acot9, Sms, Gemin8, Rab9, Tmsb4x, Gm38372, Sulf1, Gm38319, Stau2, Spata31e2, Mir5103, ENSMUSG00000102336, Neurl3, ENSMUSG00000102231, Eif5b, Txndc9, Rnf149,
Il1rl2, Slc67a2, Nck2, ENSMUSG00000101395, Dnah7b, Nabp1, Gm37535, Stat1, Boll, Gm20257, ENSMUSG00000089093, Gm26287, Bmpr2, Fam117b, Cd28, Fastkd2, Mdh1b, ENSMUSG00000086836, Ccnyl1, 2810408I11Rik, Fzd5, Smarcal1, Slc11a1, Fev, Tuba4a,
Speg, Farsb, Sp140, Sp100, Gm17017, Spata3, Dis3l2, Dgkd, Ugt1a7c, Ugt1a6a, ENSMUSG00000088371, Gm19085, Dusp28, St8sia4, Zcchc2, Phlpp1, Gm20753, ENSMUSG00000100247, Serpinb12, ENSMUSG00000101224, Gm37163, Ikbke, Gm37954, Slc45a3, Gm29103,
Gm37120, Cdk18, Gm29629, Ppfia4, Cyb5r1, Kdm5b, Arl8a, Gm37759, ENSMUSG00000097113, ENSMUSG00000097448, Gm4258, Glrx2, Ro60, Rgs1, Hmcn1, Gm15479, Gm38009, Rgsl1, Gm37648, Gm22357, Gm22489, Gm5049, Sft2d2, Gm37469, ENSMUSG00000088246,
ENSMUSG00000053925, Fcgr2b, Adamts4, B4galt3, ENSMUSG00000073492, Vangl2, Pea15a, Slamf9, Cadm3, Or10aa1, Gm15423, Akt3, Gm37306, Adss2, Coq8a, Parp1, Mir6904, Tmem63a, Ephx1, ENSMUSG00000089429, Eprs1, ENSMUSG00000097261, Vash2, Pacc1, Syne1,
Vip, Pcmt1, Zc3h12d, Phactr2, Fuca2, Hivep2, Gm47710, Cited2, Gm20655, Nhsl1, Hebp2, Perp, Gm48563, Slc35d3, Rps2-ps3, Hbs1l, Aldh8a1, ENSMUSG00000037535, E030030I06Rik, Raet1e, ENSMUSG00000097053, ENSMUSG00000097705, ENSMUSG00000097352, ENSMUSG00000097012, Mir6905,
Hint3, Gm31992, Wasf1, Cdc40, Foxo3, Sec63, ENSMUSG00000111171, Cd24a, ENSMUSG00000075162, Gm49339, Lilrb4b, Lilrb4a, P4ha1, Mcu, ENSMUSG00000071280, Vsir, Unc5b, Gm36750, Lrrc20, Tysnd1, Aifm2, Srgn, Kifbp, ENSMUSG00000105203, Stox1,
Gm48023, Ipmk, Adora2a, Gm5779, Ddt, Gstt3, Gm20441, Smarcb1, Gm49325, ENSMUSG00000112641, ENSMUSG00000084496, ENSMUSG00000064317, Mier2, Abca7, Stk11, Btbd2, Mknk2, Oaz1, Gadd45b, Mir5615-2, Zfr2, Apba3, Smim24, S1pr4, Gna11,
BC025920, Gm4799, Chst11, Fhl4, Tmem263, Rtcb, Dram1, Arl1, Gm4925, Tmpo, Tmcc3, Nudt4, Gm47708, ENSMUSG00000094249, ENSMUSG00000055108, Gm18409, 9230102K24Rik, Tspan8, Kcnmb4, Kcnmb4os2, Cnot2, Gm31593, Gm26579, Lyz2, 4933411E08Rik,
Dctn2, Mbd6, ENSMUSG00000092593, Shmt2, ENSMUSG00000086499, Myo1a, Rbms2, Spryd4, Pan2, Dgka, Tmem198b, Gdf11, Pik3ip1, Selenom, Osm, Mtmr3, Gas2l1, Znrf3, Upp1, Gm11998, C1d, ENSMUSG00000092626, Bcl11a, ENSMUSG00000085167, Rps27a,
Clhc1, Rhbdf1, Npm1, Pwwp2a, Itk, Trim7, Cdk2ap1rt, Gm16170, Ifi47, Nhp2, Skp1, Slc22a5, Slc36a3os, G3bp1, Larp1, Faxdc2, Gemin5, Mrpl55, 2610507I01Rik, ENSMUSG00000086674, Pmp22, Hs3st3a1, Pik3r6, Kcnab3, Trp53,
Zbtb4, Nlgn2, Dvl2, Dlg4, Mgl2, Gm12311, Clec10a, Arrb2, Kif1c, Inca1, Scimp, Rpain, Nup88, Nlrp1a, Nlrp1b, Ncbp3, Pafah1b1, Rtn4rl1, Gosr1, Gm45027, Taok1, Rpl23a, ENSMUSG00000065676, Rab34, Slc13a2,
Adap2os, Gm17268, Nle1, Slfn9, Slfn8, Slfn10, Gm48467, Ccl9, Ccl4, Wfdc17, Heatr6, Lhx1, Appbp2, Appbp2os, Bcas3, Ypel2, ENSMUSG00000098925, ENSMUSG00000105115, Mpo, Dynll2, Msi2, C030037D09Rik, Hlf, Tom1l1, B230206L02Rik,
Rsad1, Gm11541, Samd14, Tac4, Zfp652os, Cbx1, Pnpo, Osbpl7, Gm11574, Srcin1, Cisd3, Psmb3, Erbb2, Nr1d1, Cdc6, Rdm1, ENSMUSG00000065767, ENSMUSG00000065944, Lsm12, Fzd2, Nsf, Mapt, Gm11624, Strada, Tex2,
Mir6932, ENSMUSG00000045065, Fam20a, Cd300a, Cd300c2, Rab37, ENSMUSG00000085651, Sumo2, Gm25364, Erln, Rnf157, Ubald2, Gm34418, ENSMUSG00000054418, Lgals3bp, Engase, Gm11770, Bahcc1, Pde6g, Mafg, Rac3, Dcxr, Ccdc57, Sectm1b, Foxk2,
Rab10, Gm26520, Dnmt3a, Fkbp1b, Laptm4a, Gm35208, Slc66a3, Odc1, ENSMUSG00000069755, 3110053B16Rik, ENSMUSG00000113774, Id2, ENSMUSG00000113745, Rsad2, Colec11, Eipr1, Fam110c, Prkar2b, ENSMUSG00000112569, 5430401H09Rik, Nampt, ENSMUSG00000092931, Gm16267, Twist1, Nubpl,
ENSMUSG00000064489, Snx6, Gm20403, Mettl28, Srp54a, Nfkbia, Fkbp3, Gm47869, Lrrc9, Cdc50b, Gm11042, ENSMUSG00000113031, Hspa2, 4930426I24Rik, Rdh12, Zfp36l1, Gm47943, ENSMUSG00000113776, Ltbp2, Pgf, Gm48873, Galc, Foxn3, ENSMUSG00000095174, Unc79,
Serpina3i, Dicer1, Ccnk, Setd3, Slc25a47, Begain, Mok, 4921507G05Rik, Gm26912, Traf3, Cdc42bpb, ENSMUSG00000097081, Tnfaip2, Gm15996, Kif26a, ENSMUSG00000103898, Tex22, Crip2, Ighv14-2, Ighv14-3, ENSMUSG00000076688, ENSMUSG00000103395, ENSMUSG00000102535, ENSMUSG00000094787, ENSMUSG00000104452,
ENSMUSG00000095197, ENSMUSG00000102313, ENSMUSG00000102332, Gm37511, Ighv8-9, Ighv1-63, Ighv1-64, ENSMUSG00000095170, Ighv1-67, ENSMUSG00000076731, Ighv8-13, ENSMUSG00000091087, Ighv1-77, ENSMUSG00000096150, Esyt2, Cdca7l, Asb13, Gm28155, Gm48776, ENSMUSG00000076746, H3c10, H4c12, H4c6, H4c3, Hfe,
Gm11338, Scgn, Mboat1, D930007J09Rik, Gm47730, Gm29458, ENSMUSG00000114665, Gm47061, ENSMUSG00000114662, Gm48570, Hivep1, Gm33195, Kif13a, Ninj1, Iars1, Gm32834, Hrh2, Gm16578, Unc5a, Slc34a1, Pdlim7, Ddx41, ENSMUSG00000114633, Fam193b, Fbxl21,
Smad5, ENSMUSG00000098614, ENSMUSG00000098732, Spata31d1e, Gm46419, Dapk1, ENSMUSG00000096098, Fbp2, Mir3074-1, Mir24-1, Ptch1, Slc71a2, Zfp459, Zfp874b, Zfp738, Zfp493, Ndufs6, Tert, Gpr150, Lysmd3, AW495222, Arsb, Gm47210, Zbed3, F2r,
Gm48133, Gm48575, Gm5086, Gm47577, Arhgef28, Gm18134, ENSMUSG00000114282, Map1b, Gm26559, Naip2, Marveld2, Ccnb1, Gm37830, Cwc27, Srek1ip1, ENSMUSG00000042590, ENSMUSG00000098836, ENSMUSG00000099323, Mier3, Ncf2-rs, Plpp1, Mocs2, Parp8, Nnt, ENSMUSG00000116207,
Gm3411, Slc4a7, Gm47743, Plau, Kat6b, Dusp29, ENSMUSG00000114352, Gm32307, Gm47920, Appl1, ENSMUSG00000093034, Sfmbt1, Uqcc5, Gm49029, Mapk8, Gm17940, Ccser2, Gpr15lg, Ptger2, Txndc16, Gpr137c, Cgrrf1, ENSMUSG00000061510, Gm49134, Fbxo34,
Gm37194, Gm49038, Gm49256, Gm43766, Trav16, Slc7a7, Slc7a8, Homez, Pabpn1, Cmtm5, Pck2, Dhrs1, Nop9, Cideb, Adcy4, Pspc1, Ebpl, Trim13, ENSMUSG00000099039, Ints6, Ctsb, Adra1a, Dpysl2, Gm5464, Adam28,
Gm49417, Reep4, Dok2, Lrrc63, Slc25a30, Gm48931, Tsc22d1, Klf12, Gm41231, 4930449E01Rik, Gm31072, 1700100I10Rik, Gm22379, Dzip1, Mbnl2, Tmtc4, Gm20957, ENSMUSG00000088749, Osmr, ENSMUSG00000098281, Rpl19-ps6, ENSMUSG00000095663, Il7r, Dnajc21, ENSMUSG00000115151,
ENSMUSG00000115017, ENSMUSG00000115840, Gm38341, ENSMUSG00000115204, Otulinl, ENSMUSG00000115715, Gm49262, Gm10384, Ubr5, Gm49312, Lrp12, Angpt1, Tmem74, Zhx1, Gm29394, Gm15943, Tmem65, Washc5, Nsmce2, Gm7708, ENSMUSG00000116498, Myc, ENSMUSG00000098308, Efr3a, Zfat,
Peg13, Chrac1, Dennd3, Mafa, Tigd5, Eppk1, Vps28, Kifc2, Rbfox2, Apol8, Csf2rb2, Gm26329, C1qtnf6, H1f0, Gm49544, Polr2f, 1700088E04Rik, Gm10863, Cby1, Fam227a, Gm49553, 4930483J18Rik, Gm17597, Cyp2d22, Tspo,
Pnpla3, Mir6392, Nup50, ENSMUSG00000086424, Plxnb2, C230037L18Rik, Slc38a2, Gm38144, Asb8, Spmip11, Cacnb3, Ddn, Spats2, Racgap1, Gm25897, ENSMUSG00000084688, Gm27209, Gm49492, Tmdd1, Tns2, Tarbp2, ENSMUSG00000099099, Hoxc9, Gpr84, Gm37322,
Adcy9, Tfap4, Mgrn1, Smim22, Nagpa, Carhsp1, Usp7, Gm25805, ENSMUSG00000116274, Snap29, Pi4ka, Crkl, Klhl22, Scarf2, Prodh, Dgcr8, Gm49588, Gm18770, 2510009E07Rik, Dgkg, A230028O05Rik, Hes1, Pak2, ENSMUSG00000116957, Heg1,
Gm15657, Itgb5, Mylk, Slc49a4, Parp9, Dtx3l, Pla1a, B4galt4, Gramd1c, Cd200r1, Btla, Nectin3, 4930542D17Rik, Cep97, Cpox, Crybg3, Gm25986, Nrip1, Btg3, Gm10791, ENSMUSG00000116536, ENSMUSG00000116582, Gm49614, ENSMUSG00000085337, Atp5po,
ENSMUSG00000087190, Gm49722, Gm49723, Gm49618, Gm48978, Pigp, Ttc3, Dyrk1a, C2cd2, Zbtb21, Dynlt1f, Gm6553, 4930452A19Rik, Qki, Gm49959, Afdn, BC002059, Srrm2, Prss22, Prss27, Abca3, Pkd1, Nherf2, Ndufb10, Spsb3,
Nubp2, Nme3, Tmem204, Ciao3, Rgs11, Bnip1, Gm50295, Gm49773, Hmga1, Gm49774, Gm49741, Zfp523, ENSMUSG00000117171, ENSMUSG00000002250, Mapk13, Pi16, Tbc1d22b, Tmem217, Tmem217b, Gm28052, Ubash3a, Ndufv3, ENSMUSG00000013562, Zfp870, Zfp81,
Kank3, Ndufa7, Rps28, H2-Oa, Gm50336, Psmb8, Btnl2, Gpsm3, Atf6b, Stk19-ps1, Zbtb12, Ly6g6e, Ly6g5b, Prrc2a, Gm17705, Aif1, Lst1, Tubb5, ENSMUSG00000073405, BC023719, Gm20391, Gm20452, Spats1, Gm17080, Rsph9,
Dlk2, Dnph1, Cul9, Mrpl2, Tfeb, Mdfi, Trem3, Treml6, Rftn1, Ebi3, Tnfaip8l1, Kdm4b, Nrtn, Khsrp, Tnfsf9, Gm11110, Gpr108, Adgre1, Nudt12, Pja2, Txndc2, Gm49871, Gm49925, Arhgap28, Tgif1,
ENSMUSG00000097154, Lpin2, Ehd3, Xdh, Spast, Nlrc4, Fam98a, Fez2, Heatr5b, Gpatch11, Eif2ak2, Cdkl4, Mta3, ENSMUSG00000117393, ENSMUSG00000117628, Mcfd2, Calm2, Gm30794, Epcam, Bambi, Cables1, ENSMUSG00000097440, Gm49968, Rmc1, Ttc39c,
Hrh4, Psma8, Taf4b, Gm15328, Rprd1a, Ammecr1l, Cdc25c, ENSMUSG00000097755, Fam53c, Mir1949, Slc23a1, Smim33, ENSMUSG00000100320, Pura, ENSMUSG00000065145, Pcdhgb6, Pcdhgb7, Pcdh1, Pcdh12, Gm31019, Tcerg1, Commd10, ENSMUSG00000117588, Dmxl1, Prdm6,
Ppargc1b, Sh3tc2, Adrb2, Gm9949, ENSMUSG00000118101, Gm50228, Impa2, Cep192, 4930549G23Rik, Ldlrad4, ENSMUSG00000118004, Smad2, Gm50211, Sall3, Gm27239, Mbp, Tesmin, Gm50230, Grk2, Rbm4b, Rbm4, Tsga10ip, ENSMUSG00000088909, Gm25432, Ccdc85b,
Efemp2, Fam89b, Capn1, Mrpl49, Fau, Gm50198, Vegfb, Zfta, Rtn3, ENSMUSG00000118280, 9830166K06Rik, Nxf1, Gm50346, Ms4a7, Ms4a6c, Ms4a6d, Gna14, Gm50276, Rorb, Zfand5, Gda, Gm50130, Mamdc2, Fxn, Foxd4,
Insl6, Brd10, Ranbp6, 9130016M20Rik, Asah2, Sgms1, Pten, Exoc6, Ffar4, Hells, Tctn3, Entpd1, Frat1, Zdhhc16, Exosc1, Avpi1, Pyroxd2, Scd2, Scd4, Scd1, Fbxl15, Arl3, Sfxn2, Gm19557, Gm50281,
Ccdc186, Atrnl1, Eno4, Slc18a2, Gm29261, Cacul1, ENSMUSG00000092655, Meig1, Fam107b, Celf2, Gm13256, Gm37520, Gm13293, Pter, Rsu1, Gm13270, Gm37437, Skida1, Msrb2, Otud1, Enkur, Thnsl1, Gad2, Gm13459, Ehmt1,
Zmynd19, Gm53031, Entpd2, Rabl6, Adamts13, ENSMUSG00000089597, 1700001O22Rik, Fnbp1, Gm37169, Ak1, Sh2d3c, Tor2a, ENSMUSG00000085397, Stxbp1, Angptl2, Glt6d2, ENSMUSG00000087187, Strbp, Wdr38, ENSMUSG00000085755, Gm13481, Wdsub1, ENSMUSG00000082330, Cd302, Gm13616,
Nostrin, Klhl23, Itga6, Pdk1, Ola1, Hoxd13, ENSMUSG00000086576, ENSMUSG00000086813, Prkra, Zswim2, Med19, Tmx2, Gm28635, Fnbp4, Chrm4, Phf21a, Cd82, Commd9, ENSMUSG00000085110, Ldlrad3, ENSMUSG00000076233, Cd59b, Qser1, Pax6, Lpcat4,
Nop10, Gm13986, Bub1b, Ankrd63, Bahd1, Chac1, Chp1, Exd1, Tyro3, Cdan1, Epb42, Gm22953, B2m, Slc28a2, Sqor, Itpripl1, Astl, Kcnip3, Zfp661, Tmem87b, Polr1b, Gm14029, ENSMUSG00000103532, Slc20a1, Gm25703,
Siglec1, Cenpb, Spef1, Cdc25b, ENSMUSG00000085709, Dstn, Gm11759, ENSMUSG00000001768, ENSMUSG00000086509, Gm14120, Zfp1001, 3300002I08Rik, Apmap, Slc52a3, ENSMUSG00000084935, Ttll9, Ccm2l, Plagl2, Pofut1, Pxmp4, Pigu, Mir695, Gm37790, Rbl1, Actr5,
Dhx35, Mafb, Ada, Slpi, Ctsa, Neurl2, Gm11461, Ptgis, B4galt5, Gm20431, Peds1, ENSMUSG00000087684, ENSMUSG00000086348, Mims2, Rbm38, Rab22a, Ppp4r1l-ps, Npepl1, Cables2, Ythdf1, Helz2, Tcea2, Il7, Fabp5, Ca13,
Ca2, Armc1, Tbl1xr1, Gpr160, Phc3, Ankrd50, Intu, Hspa4l, Larp1b, ENSMUSG00000103843, D3Ertd751e, Sclt1, Gm38160, Gm30074, Gm37170, Gm20402, Lhfpl6, Gm42901, Dclk1, P2ry13, B430305J03Rik, Miso1, ENSMUSG00000103513, ENSMUSG00000103620, Mlf1,
Platr10, Etfdh, 4930579G24Rik, Tmem144, Trim2, Sh3d19, Fcrl2, Fcrl1, Prcc, Mettl25b, Isg20l2, Sema4a, Fdps, ENSMUSG00000105204, Hcn3, ENSMUSG00000086718, Thbs3, Jtb, Gatad2b, S100a5, Snx27, Rfx5, Mir8099-1, BC028528, ENSMUSG00000097041,
Cd160, Acp6, Fmo5, Zfp697, Tent5c, ENSMUSG00000053957, Trim45, Trim33, Gm10964, Gm29560, Gm43331, ENSMUSG00000000562, Gm53046, ENSMUSG00000074344, Dennd2d, 2010016I18Rik, Dram2, Cept1, ENSMUSG00000106426, Gstm1, Amigo1, Cdc14a, Pla2g12a, ENSMUSG00000065788, Lef1,
Lef1os1, Hadh, Gm9408, Ppp3ca, Dnajb14, Gm24728, 4930555A03Rik, Adgrl4, Miga1, Gm25757, ENSMUSG00000085295, Asph, ENSMUSG00000092724, ENSMUSG00000085558, Trp53inp1, Ccne2, Gem, Tmem64, Nkain3, Usp45, Pnisr, Klhl32, Ndufaf4, ENSMUSG00000087049, Cnr1,
Gm26049, Ubap1, Cntfr, Dnajb5, Fancg, Cd72, Sit1, ENSMUSG00000087142, Ccin, Slc25a51, Shb, ENSMUSG00000085876, Ccdc180, Hemgn, Coro2a, Alg2, Sec61b, ENSMUSG00000098518, Zfp189, Mrpl50, Pgap4, ENSMUSG00000085654, Ptgr1, Ugcg, Gm12596,
ENSMUSG00000083979, Hsdl2, Rnf183, Tnfsf15, Kdm4c, ENSMUSG00000085482, Mllt3, Gm12631, Focad, Gm13283, ENSMUSG00000087659, Gm12609, Gm28096, Hook1, 9530080O11Rik, Cyp2j6, Patj, Gm12801, E130102H24Rik, Dnajc6, Dynlt5, Txndc12, Eps15, Cdkn2c, Mknk1,
ENSMUSG00000082592, Akr1a1, Zswim5, Eif2b3, Plk3, Kdm4a, Tie1, Slc2a1, Zfp691, ENSMUSG00000085203, Ppt1, Csf3r, 5730409E04Rik, Zmym1, Tmem35b, Iqcc, Ptp4a2, Serinc2, Matn1, ENSMUSG00000077323, Gm28872, Rab42, Snora16a, Snhg12, ENSMUSG00000105911,
Dnajc8, Nr0b2, Cep85, Pafah2, Runx3, ENSMUSG00000085833, ENSMUSG00000085823, Akr7a5, Slc66a1, Mrto4, Emc1, Arhgef10l, 4930515B02Rik, Szrd1, Cplane2, ENSMUSG00000103366, Ddi2, Kazn, Zfp984, Gm20707, Zfp933, Nppb, Mad2l2, Mtor, Gm13065,
H6pd, ENSMUSG00000082140, Camta1, Gnb1, ENSMUSG00000105800, Fzd1, Cdk14, ENSMUSG00000086528, Hgf, ENSMUSG00000105987, Abcb8, Tmub1, ENSMUSG00000105858, Paxip1, Gm42450, Abhd1, Preb, Ift172, Gm43811, Gm10463, ENSMUSG00000097271, Tnip2, 4930478P22Rik, Sorcs2, Grpel1,
2210406O10Rik, Tbc1d14, Gm20052, Rab28, Gm7854, Cd38, Gm42983, Adgra3, Gm42460, Gm43176, Gm40304, Tbc1d19, Gm42481, 5830416I19Rik, C030018K13Rik, ENSMUSG00000106205, Wdr19, Gm43628, Ube2k, Gm43769, Gm42466, Atp8a1, Gm5108, Scfd2, Gm18345,
Aasdh, Srp72, Hopx, ENSMUSG00000087541, Spink2, Gm34648, Areg, Gm43148, Paqr3, Gm15777, Coq2, Nudt9, Gm43545, Gbp8, Gbp4, ENSMUSG00000106438, ENSMUSG00000105826, Glmn, Rpap2, Rpl5, Mtf2, Ulk1, Cryba4, Srrd, Hps4

Transcription factor: Fli1 (Fli1 proto-oncogene, ETS transcription factor)
